GO term: obsolete D-amino acid metabolic process
Species: Escherichia coli K-12
Database: Gene Ontology annotations
Description: OBSOLETE. The chemical reactions and pathways involving D-amino acids, the D-enantiomers of amino acids.
Identifier: GO:0046416
Synonyms: D-amino acid metabolism
Aspect: biological process
Evidence codes: IDA direct assay; IEA electronic annotation

Genes annotated directly (2):
- dcyD (D-cysteine desulfhydrase): acts upstream of or within, IDA PMID:11527960 | involved in, IEA
- dsdA (D-serine ammonia-lyase): involved in, IEA
